# Coronary artery aneurysm

Organism: Homo sapiens
Source: Human Phenotype Ontology gene annotations

Enlargement of the diameter (cross-section) of a coronary artery as defined by a focal dilation of a segment at least 1.5 times larger than the reference vessel.

Genes with this phenotype in their diseases (8):
- ABCG5 (ATP binding cassette subfamily G member 5): Homozygous familial hypercholesterolemia (ORPHA:391665, very rare)
- ABCG8 (ATP binding cassette subfamily G member 8): Homozygous familial hypercholesterolemia (ORPHA:391665, very rare)
- APOB (apolipoprotein B): Homozygous familial hypercholesterolemia (ORPHA:391665, very rare)
- EMILIN1 (elastin microfibril interfacer 1): arterial tortuosity-bone fragility syndrome (OMIM:620908, 1/1)
- LDLR (low density lipoprotein receptor): Homozygous familial hypercholesterolemia (ORPHA:391665, very rare)
- LDLRAP1 (low density lipoprotein receptor adaptor protein 1): Homozygous familial hypercholesterolemia (ORPHA:391665, very rare)
- PCSK9 (proprotein convertase subtilisin/kexin type 9): Homozygous familial hypercholesterolemia (ORPHA:391665, very rare)
- PRKG1 (protein kinase cGMP-dependent 1): aortic aneurysm, familial thoracic 8 (OMIM:615436, 1/31)

Identifier: HP:0030882
Synonyms: Coronary artery dilatation
Parent terms: is a Vascular dilatation; is a Abnormal coronary artery morphology
